# ceramide transport

Organism: Homo sapiens
Source: Harmonizome dataset GO Biological Process Annotations 2023
Set type: biological process
Association: gene-biological process associations from curated gene annotations
Measurement: association by literature curation

The directed movement of ceramides into, out of or within a cell, or between cells, by means of some agent such as a transporter or pore. Ceramides are a class of lipid composed of sphingosine linked to a fatty acid. (Gene Ontology, GO_0035627)

Genes (15):
ABCA12, ABCA13, ABCA2, ABCB1, ABCB4, CERT1, CPTP, GLTP, GLTPD2, OSBP, PLEKHA8P1, PLTP, PSAP, SGPP1, VAPA

Link: http://amigo.geneontology.org/amigo/term/GO_0035627
